# NFIX (nuclear factor I X)

Organism: Homo sapiens
Source: ChEA3 tissue library, upper GI
Content: genes co-expressed with the factor in samples of this tissue

Co-expressed genes (300):
USH2A, TRAK2, CORIN, MYL4, PPP1R12C, ADORA3, PPP1R16B, HEMGN, MANBA, SLC4A1, PID1, BCL2L2, FNDC4, BORCS5, RBM38, ARRDC2, SHLD2P1, ANKRD9, HMGB1P9, GID8, ZFP91-CNTF, TCN2, MTHFR, BGN, SFRP2,
OR10A5, CYCSP52, MARCHF3, CTB-47B11.1, DMTN, RPL30P5, SVEP1, PIGN, VPS26BP1, NDST2, CA1, CHST2, DCAF12, MTCYBP4, CNOT7P2, SCRT2, SLC7A3, PIM1, RP11-497H16.8, FOXO3B, SNX29, SH3PXD2A, SUCLA2P1, TRBC2, RPL12P11,
GATA1, NPM1P18, TAF7L, RP11-3B12.4, USP12, FEZF1, RGMA, TTC12, CD46P1, HBM, PLA2G5, AC015922.5, DPPA3, AL590762.7, MTCO2P20, RP11-263K19.8, RP3-419C19.2, FERRY3, RPL5P2, TPT1P8, RBM46, TRIM62, RP11-524C21.1, TENT5C, SOX18,
SLFN5, ZNF516, VIT, EIF3KP2, RP11-571F15.2, NCOA4, RABGGTB, KMT2B, RP11-685B14.3, ABC13-47656900H15.1, UBE4B, FRG2B, PDGFRA, MIB2, RNF10, STIM1, RPL39P28, KIAA1755, ARL5A, NOP53, FGFR1, ZIC1, ANK1, HBB, NIPAL4,
TICAM1, RP5-882O7.1, RP1-152L7.8, MPND, CPEB4, DDX39B, RPL21, MTCO1P12, SP5, PER1, RP11-701H24.9, HAUS6P1, GYPC, LRP1, HS6ST1P1, RP4-673D20.6, TMC5, EEF1A1P5, RP11-356O24.1, BCL2, BLTP3A, USP46, RP11-463H24.1, KCTD8, MICAL2,
LAMA2, ADIPOR1, ENO1P4, HIPK2, ADRB2, KCNA2, SIAH2, EIF4A2, CIR1P1, C12orf57, CRYAB, PLPPR3, KAT2A, SIAE, MTPN, SCAND3, SH3D19, BRICD5, RBMX, PRELP, ZNF561, FHL5, CCAR1, CDR2, STAT5B,
DDI2, BLVRB, FZD4, SAP30L, MAP1A, RPL12P30, FOSL2, NPM1P14, ANXA7, RAD51AP1P1, LDLRAD3, NTS, NRXN3, KCNMA1, HES7, NACC2, HNRNPUL2, SHC3, ZNF878, CSKMT, PI4KB, IFT80, AL592183.1, C1GALT1C1L, GNL3,
CTC1, UBAP2, SEC14L3, ANP32BP3, DGKG, EGFL6, RBPMS2, ANO2, HTRA3, SEMA3F, HMGN1P8, RASSF3, RPL23A, SPPL2B, AOX1, MRC2, FSHR, ARG1, NME9, PITPNM3, AC104131.1, LRRTM3, H4C16, SELENBP1, NACAP8,
RACK1, TAF1D, RUNX1, P2RY12, TIMP3, EVC2, DPM2, CYP2D8P, SNX19, DKC1, CENPS-CORT, RAP2CP1, SPATA31F1, OR13D1, MPRIPP1, KRT8P12, SNHG32, NUS1P3, ZNF672, HTT, MAML1, TRIM39, BORCS8-MEF2B, CA2, RPS4XP22,
SACS, RPSAP45, RHOQP3, KDM7A, LRRC73, PTPRS, ARSI, RIPOR3, ADAMTSL4, CYB561D1, GTSF1, ARHGEF37, UBR2, MAP2K3, MAN1A1, RP11-166B2.1, RP11-173E2.1, RP11-295K3.1, MFSD2B, ACTN4P1, CDC5L, DPP9, FSD2, TSPAN5, TMC1,
BPGM, MPP1, GUCA1B, ADCY9, TGFBR3, CNNM4, LNPEP, ZNF75A, WBP1, TMEM107, RPS13P2, DOK1, CTD-2319I12.10, PSMD10P2, GIPC2, GYPA, EIF4EBP2, HEG1, C16orf95, LYRM9, LGMNP1, YOD1, TMOD1, ZMYM2, RPL3,
CCL8, CPXM2, MED13L, ATOH8, DIPK2A, ZNF524, TMEM63C, AP000563.2, ARHGAP6, MXI1, CCN5, GLP1R, EPB42, PCDHGA7, UBL3, NOP56, PKD1P5, HIPK1, NOP58, OGN, RP11-134E15.2, COL6A1, MTFR1L, GMPR, CH17-64J14.4
